Organism: Homo sapiens
Source: ChEA3 tissue library, innate immunity
Content: genes co-expressed with the factor in samples of this tissue

Co-expressed genes (299):
RP11-730B22.1, DYNLL1P4, RP11-627D16.2, RFPL2, NT5C1B, AC000041.10, PHB1P15, RPL7P21, GNAT3, TRBVA, TUBB8P1, RP11-347H15.3, AC091813.2, MYCLP2, BUB1P1, GS1-388B5.6, RP11-98L12.2, RP11-655M14.14, PTP4A1P3, IDSP1, PRY, PRY2, OR7E21P, RP4-758J24.4, ASIC5,
RFPL4AP6, TRBJ2-6, ADAM18, AL008723.1, RP11-321E2.2, ATP5MC1P3, IGHJ3P, IGHV2-70, PMS2P11, CES1P2, PCDHGB1, RP11-577H5.1, RP11-241F15.3, RIMKLBP1, BANF1P3, RP11-52I18.1, SPDYE18, RP11-1036F1.1, IGKV2-29, AC004980.8, TUBA4B, WDCP, OR4F13P, RP11-432M8.2, H2BC19P,
ADAM5, RP11-432M8.5, DUX4L17, SLC22A14, LCN8, ZNF81, FAM209B, PHB1P6, PALM2AKAP2, LRRC18, RPL21P120, AC002310.11, RP11-277P12.6, AP003068.18, FAM182B, DUX4L26, ZKSCAN7, ELMOD2, AC009413.2, WNT16, LINC00431, FANCD2P2, RP11-181C21.4, PLEKHG7, RP11-254B13.4,
CTD-2623N2.3, FAM185A, NKIRAS1, RP3-337H4.6, RP11-989E6.11, ZNF831, TRBJ2-2P, CNTNAP5, AQP11, SLC22A2, PEBP1P3, PIDD1, FAM209A, P2RX6, UMODL1, IGKV3D-20, USP28, LEO1, UBE3B, RPL9P25, RP11-805L22.2, TRMT61B, G2E3, SAXO2, BHMT,
PLG, RP11-428G5.7, FCRL3, CFAP52, RPL7L1P10, BCRP2, RP11-2J18.1, CTD-2545M3.6, CARF, CPHL1P, CSNK1A1P1, AGMO, C1orf87, THADA, TPI1P2, ASS1P1, DNM1P51, SLC10A1, IGKV3-20, ACAD11, MTND5P2, LRRC37A9P, ARL17A, RP11-1277A3.2, RP11-446E24.4,
ZNF548, RP11-274B21.13, RADIL, MICU3, TRIM17, CTF1, RTL10, CFTR, RP11-809N15.3, LNX2, RFPL3S, AOPEP, CDH9, HOATZ, LIPC, DGKG, RP11-460N11.2, HHIP, CDC5L, SPATA2P1, TRBJ2-7, RIPOR2, LRRC77P, SSX7, IGKV2D-29,
SAMD7, TTPA, FERP1, LRRC37A17P, PRKX, RERG, RP11-507M3.1, IGHVII-28-2, GNB5, ENSAP2, TMPRSS12, AC006335.11, CH17-264B6.4, SYCP2, NUTM2B, NPB, AP1M2, EMSY, OXR1, PCDHGA1, RP11-762H8.2, ZCCHC9, GLE1, EVPL, FBXO16,
ANGPT2, CTD-2331H12.8, CNTRL, TUBGCP4, BPIFB1, FAM124B, PPIEL, GGNBP1, LMAN2L, PIGY, ZNF76, RP13-198D9.4, CFAP206, RP11-274B21.1, TNFSF11, CDH12P2, EPHX2, CCN6, FNBP1P1, L3HYPDH, MROH7-TTC4, ZNF876P, TRNT1, HSDL2, RP4-612C19.2,
ARL14EP, RP11-188C12.2, LINC01347, ELP4, NAA80, ZSCAN31, OR8B2, TMPRSS3, PIGHP1, TAF1L, AC010287.1, AC129492.1, CLEC4M, NAXD, RP11-294O2.1, ADPRM, RNF170, IGKJ2, MYO9A, LINC00933, WNT9A, MANEA, KIAA0232, SLC9B1, BMS1P4,
P2RX5-TAX1BP3, SDR42E2, RPL13AP7, AC074019.2, ZNF717, HERC2P3, B3GNT4, SP140, IGHV3-21, C1QTNF9, SLIRP-OT1, HECTD3, NDE1P2, GDF5-AS1, ZNF619, LCAT, IGHJ5, FBXO25, PMCHL1, NEK1, AP1AR, FTLP10, RP11-17M15.2, DUX4, RP11-460E7.8,
SYT9, RP1-130L23.1, AC006987.4, PALMD, VWC2, EPHX4, ATP5F1AP10, SLC33A2, RP11-216M21.1, SNAP29, RP5-1099D15.1, RP11-231P20.6, RCOR3, AC083899.1, CLMB, RP11-270C12.3, LUZP1, EPPK1, RPL7P41, AACS, GPR4, EEF1AKMT1, RPL23AP65, TBPL1, SARM1,
NOX5, TMPRSS11B, TSPAN3, ZNF106, TEX15, RP11-313P13.4, EXOC7, SPATA7, TRHDE, ZC3H10, PRMT9, VPS53, CTD-3006G17.2, DOP1B, PHF20L1, MTND2P12, PXK, CDKN2AIP, RP11-2I17.1, ZNF691, AL138479.3, ZNF492, ZNF235, CTD-2568A17.1

Transcription factor: ZNF491 (zinc finger protein 491)
